Relations of Homo sapiens POLR2I in MSigDB transcription factor motif sets, through Pathway Commons

POLR2I has its expression controlled by SMAD4; SP1.